Compound: Phentolamine mesylate
Species: Homo sapiens
Database: DSigDB
Evidence: PubChem bioassay activity

Targets (6):
- CYP2D6 (cytochrome P450 family 2 subfamily D member 6 (gene/pseudogene)): Potency 3.1623 uM
- DRD3 (dopamine receptor D3)
- GFER (growth factor, augmenter of liver regeneration)
- KCNH2 (potassium voltage-gated channel subfamily H member 2): Potency 0.2818 uM
- MAP3K3 (mitogen-activated protein kinase kinase kinase 3)
- NFE2L2 (NFE2 like bZIP transcription factor 2): Potency 7.3078 uM; Potency 10.3225 uM
